# cortical microtubule cytoskeleton

Organism: Mus musculus
Source: Gene Ontology annotations
Aspect: cellular component
Evidence codes: IEA electronic annotation; ISO sequence orthology; ISS sequence or structural similarity

The portion of the microtubule cytoskeleton that lies just beneath the plasma membrane.

Genes annotated directly (2):
- Clasp1 (CLIP associating protein 1): located in, ISO
- Mapre1 (microtubule-associated protein, RP/EB family, member 1): located in, ISS; IEA; ISO

Further genes annotated to more specific terms (3):
- Clasp2 (CLIP associating protein 2)
- Numa1 (nuclear mitotic apparatus protein 1)
- Pde4dip (phosphodiesterase 4D interacting protein (myomegalin))

Identifier: GO:0030981
Parent terms: is a cortical cytoskeleton; part of microtubule cytoskeleton
Child terms with annotated genes: cortical microtubule (3)
